CTP biosynthetic process
Macaca mulatta, Gene Ontology annotations

The chemical reactions and pathways resulting in the formation of CTP, cytidine 5'-triphosphate.

Identifier: GO:0006241
Synonyms: CTP anabolism; CTP biosynthesis; CTP formation; CTP synthesis
Parent terms: is a nucleoside triphosphate biosynthetic process; is a pyrimidine ribonucleoside triphosphate biosynthetic process; is a pyrimidine ribonucleotide biosynthetic process; is a CTP metabolic process
Child terms with annotated genes: 'de novo' CTP biosynthetic process (5); CTP salvage (3)
Aspect: biological process
Evidence codes: IBA biological aspect of ancestor; IEA electronic annotation

Genes annotated directly (2):
- CTPS2 (CTP synthase 2): involved in, IBA; IEA
- CTPS1 (CTP synthase 1): involved in, IBA; IEA

Genes annotated directly: involved in, IEA (9):
DECR2 NME1 NME2 NME3 NME4 NME5 NME6 NME7 NME9

Further genes annotated to more specific terms (6):
- CAD (carbamoyl-phosphate synthetase 2, aspartate transcarbamylase, and dihydroorotase)
- HP (haptoglobin)
- UCK1 (uridine-cytidine kinase 1)
- UCK2 (uridine-cytidine kinase 2)
- UCKL1 (uridine-cytidine kinase 1 like 1)
- UMPS (uridine monophosphate synthetase)
